Organism: Homo sapiens
Source: Harmonizome dataset HuGE Navigator Gene-Phenotype Associations
Set type: phenotype
Association: gene-phenotype associations by automated GWAS curation
Measurement: genetic association by text-mining

Genes (682):
FLOT1, TNPO3, LINC01556, OR12D2, KIR3DL3, IL5, TLR3, NOS1, L1CAM, METTL9, KIAA0319, RING1, RABGAP1L, CD22, HRH4, SNTB1, CR1, HLA-DRB5, GPSM3, VEGFA, SAPCD1, TRBV16, TRIM72, MAN2A1, XRCC1,
TGFBR3, HLA-DOA, GAS6, SERPINE1, CIITA, RNF5, HRES1, CCL5, KIR2DS1, SKIC2, STAT6, NCF2, PSMB8, CD80, ICA1, IRAK1, DHFR, CAT, LY6G6C, FRS2, TRIM27, PON3, EGR2, PTN, ABCC4,
TNFRSF1A, COMT, IL1B, NCR3, VDR, PPP1R10, HLA-K, RAVER2, TRAF1, RGL2, CYP1A1, OR11A1, TRB, MECP2, CXCL10, BAK1, JAZF1, ATG7, IFNG, CXCR3, IFI16, CD46, CDKN1B, SFTA2, PIK3C3,
TSBP1, ABHD16A, TIRAP, IL12A, GIMAP5, ACADS, TNFAIP1, MTHFR, RENBP, IL17F, LAMC1, SHBG, TRIM21, SALL1, CTLA4, CARD8, RBFOX1, LINC01270, CUTA, IFNGR1, PPP2CA, OR2B3, HCG22, SLC11A1, TRAF6,
TNFSF11, MYD88, MMP3, TGFB3, RIPK2, CD40LG, TLR5, TREX1, TNF, TNFRSF6B, OR2J3, SLC22A4, ERBB3, PTPN22, SOS1, NOD2, FKBPL, IL7R, VKORC1, GNL1, TBL1XR1, TET3, PPP1R18, IL23A, MPIG6B,
WHR1, AIF1, PTGER4, ITPR3, OLIG3, HSPA1L, PDGFRA, HLA-DPB1, LOC440982, SLC6A4, KIFC1, C5, RPS18, BCL2, SPP1, KIR2DL2, KIR2DS2, PADI2, SIGLECL1, ARID5B, APOL1, TREX2, NELFE, LY6G6F, ARHGAP45,
TNFRSF13B, AGT, IL12B, TNIP1, HAS2, IL6R, WDFY4, CD44, SELP, ITGAM, PYHIN1, AGTR1, PTGS2, HMOX1, UBE2L3, TCF19, MUC21, ITGA1, TPH2, PPARG, APOO, LY6G5B, SLC19A1, ATG16L1, IL13,
LMAN1, SUCLA2P1, CCL14, FGF9, IBD5, GSR, VARS2, PBX2, KIR3DL2, KIR2DP1, CCL3L1, NOS2, KIR2DS3, TNFSF10, CFHR3, MYO9B, CXCL8, ZBTB22, SOD2, LYPLA2P1, IL1A, DDAH2, DDX6, ATP6V1G2, PTPN2,
PSMB9, LEMD2, LILRA2, IL2, IL12RB1, LPAR1, IRF4, IL10RB, STAT5A, IFNA1, NAA10, ICAM5, SCUBE1, GSTM1, CLIC1, CD86, DAXX, CD19, APOH, GP1BA, TGFB2, OR12D3, FGG, SLC44A4, CD40,
UBASH3A, C1R, FOXJ1, IL19, OR2H1, RAD52, LIG4, TRIM40, CACNA1A, APCS, KDR, LTA, ANKS1A, KLRK1, IFNA5, ACE, LY6G5C, TNFRSF4, NLRP3, CCL2, EGFR, MAS1L, TAPBPL, GABBR1, FLI1,
MEFV, HFE, SH2D1A, IL18, TMEM39A, FAM78B, FASLG, NBN, KLRC2, PPT2, DNASE2, TPMT, MUCL3, MTR, LINC00336, LST1, HLA-DQB2, NKX2-5, HLA-DQB1, LAMA1, MAVS, FCER1A, TNFRSF1B, FYB1, TLR7,
KLRD1, HLA-DOB, DIAPH3, CASP8, SYNGAP1, TLR9, OR2H2, KIR2DL1, OR5V1, PSORS1C2, FCRL3, SIRT1, ANKRD1, POU5F1, IL21R, IL1RN, IRAK3, C6orf15, ZNF311, IRF8, BTLA, ARHGAP26, FADD, PON1, MERTK,
VPS52, ICOS, SLC20A2, PSMG2, MIR1468, NEU1, DNAJA1, ITGA2B, TAPBP, HLA-F, ICAM4, ST8SIA4, XXYLT1, BLTP3A, NTNG1, ZFP57, OR2J2, CRP, HSD17B8, CDKN1A, GPR132, HCG9, IGLV@, GABPA, NOS3,
RSBN1, NOTCH4, OPN1LW, LY6G6E, FCGR2B, INHBC, SUMO4, KIR2DL5A, COTL1, IMPDH1, IFIH1, CD4, DRAM1, MSH5, NFKBIA, CCR5, CFHR2, HCLS1, KIR3DL1, DNASE1, PHLDB1, BRD2, HLA-DQA2, MIF, THRB-AS1,
DDX39B, ITPA, MCCD1, HLA-DRB1, HAVCR2, IL1R1, PPM1H, FCGR2A, ADRB3, PTPRM, LCE3B, F2, TAP1, PXK, CASP1, NLRP1, TNFAIP3, PRKCB, TNIP2, ZBTB9, HAND1, C1QB, IL22, BAG6, MYL12BP3,
PRR3, C2CD4B, CYP2C19, CYP2E1, SOCS1, GPANK1, MAS1LP1, IKBKB, IL16, PSORS1C1, NMNAT2, MIR146A, LY9, FOXP3, IFNGR2, LTB, NFKB1, MYO18B, CYBA, C7, KIR2DL3, LILRB4, CD24, HLA-DRB4, CCHCR1,
MMP9, TRIM39, MDC1, TNFSF4, IRGM, FCGR3B, IL10, IL2RA, FGB, IL4, IFNA2, TNFSF13B, VAMP1, HSPA1B, HLA-L, ABCA7, PTPRC, C1QC, LBH, IFNLR1, ST8SIA2, VSIG2, BANK1, SLC5A11, C2,
CFB, IL21, HCG27, C4A, CACNA2D3, AGPAT1, AVPR2, PEX5L, AFF1, STAT1, ERCC2, ELF1, REL, SLC15A4, MDGA2, ABCB1, RASGRP3, FCGR3A, LINC01242, MOG, CCL8, TRAJ50, SLAMF1, HLA-DPA1, FAS,
ANXA5, KIR2DS4, IRF3, MFGE8, TAX1BP1, GATA3, POLR1HASP, EFNA5, MRPS18B, TRIM26, OR14J1, HCFC1, B3GALT4, ATAT1, MDM2, XRCC4, FEN1, TAP2, JAK2, VWA7, TBX21, TNFSF13, NAT1, HLA-DMA, PHRF1,
LRRC74A, OSMR, TGFBR1, ICAM1, CD274, IFNA17, SLAMF7, SLC39A7, CXCR5, IP6K3, STAT4, TLR2, IL4R, FAM167A, ABCF1, PTEN, DDR1, GLDC, WDR46, NLRC4, FYN, IL17A, IL10RA, MASP1, IER3,
HLA-DQA1, RPP21, IL20, ERC2, CXCL12, IGHM, HSPA1A, HAVCR1, ATF6B, ZBTB20, ARHGAP4, PPP1R12B, IKZF1, DEFB1, KIR2DS5, AR, IRF5, CCR7, MMP2, IRF2, LCE3C, PRLR, CHD6, TNFSF12, XDH,
CD244, CMTM4, CYP19A1, TYK2, PRRC2A, TUBB, XRCC3, MIR499A, HIPK1, VTCN1, TRIM31, ITGAX, TRADD, SIGIRR, NAA25, NRM, CFHR5, BLK, IKZF3, TNFRSF11B, MNDA, ZPBP2, HLA-F-AS1, PFDN6, NR3C1,
TNFRSF11A, UBD, TNXB, GTF2H4, NAV2, CD38, BTNL2, ESR1, ITGB3, RXRB, LSM2, PARP1, DHX16, POLR1H, NDUFS4, IL24, ETS1, CFHR4, ZFAND6, FOLH1, IL23R, HLA-B, VARS1, NFE2L2, HLA-E,
MLN, EGFL8, IL6, TGFB1, PHF1, RBMS3, NFKBIL1, LYN, NAT2, CSMD1, CADPS, APOE, TRIM15, RUNX1, CFH, FCAR, EHMT2, TRIM10, CCR6, CD226, COL11A2, PDCD1, HCP5, TP53, CTDP1,
XKR6, SH2B3, HLA-DMB, STAT3, CFHR1, ITGA2, CBS, CLEC16A, PRRT1, OR2W1, MTRR, TGFBR2, PTPN6, PRL, PRKN, F5, CR2, RNF39, SMURF1, CD247, ATG5, HLA-G, P2RX7, HSPA2, AGER,
UQCC2, PRDM1, IRF7, GSTT1, HIF1A, DNMT1, C3, SNHG32, HLA-A, TYMS, CDSN, BCL2A1, KIR2DL4, C4B, CYP2B6, KIR3DS1, IFNK, BDNF, KLRC1, C1QA, C6orf47, IKBKE, HLA-DRB3, UCP2, MPO,
ANO3, JUN, ACP1, LRRC18, CSNK2B, MBL2, LUM, STK17A, MICB, PTTG1, TGM6, PADI4, SELE, TRAF3IP2, KPNA1, ESR2, AFF3, ADIPOQ, TLR4, HLA-DRA, DEFB4A, SERPINB2, LRRC20, PPP1R11, GSTP1,
TLR8, CD28, AIM2, CCL20, HLA-C, IGF1R, TMEM187

Set: Lupus Erythematosus, Systemic
A lupus erythematosus that is an inflammation of connective tissue marked by skin rashes, joint pain and swelling, inflammation of the kidneys and inflammation of the tissue surrounding the heart. (Human Disease Ontology, DOID_9074)
